Organism: Homo sapiens
Source: CellMarker 2.0
Tissue: Blood
Condition: Undefined

Marker genes (1):
- SAMHD1 (SAM and HD domain containing deoxynucleoside triphosphate triphosphohydrolase 1): review (PMID 32638373)

Cell type: Cancer cell, Blood, Undefined
Cell Ontology: CL:0001064
Papers: The impact of SAMHD1 expression and mutation status in mantle cell lymphoma: An analysis of the MCL Younger and Elderly trial. International journal of cancer 2020 (PMID 32638373)
